Organism: Rattus norvegicus
Source: Rat Genome Database disease ontology annotations
Evidence codes: ISO sequence orthology

Genes annotated directly (1):
- Jak3 (Janus kinase 3): ISO PMID:25205547

Disease: Cd4+ Lymphocyte Deficiency
Identifier: DOID:9007138
Parent terms: is a primary immunodeficiency disease; is a leukocyte disease
